# Creutzfeldt-Jakob Disease, Familial

Organism: Homo sapiens
Source: DisGeNET, curated associations
Class: Disease or Syndrome

Associated genes (13):
- PRNP (prion protein (Kanno blood group)): score 0.60; CTD, ORPHANET; 3 papers
- ALDH1A1 (aldehyde dehydrogenase 1 family member A1): score 0.30; CTD; 1 papers
- HLA-DQB1 (major histocompatibility complex, class II, DQ beta 1): score 0.30; CTD; 0 papers
- KLRC2 (killer cell lectin like receptor C2): score 0.30; CTD; 1 papers
- TUBB2A (tubulin beta 2A class IIa): score 0.30; CTD; 1 papers
- H4C4 (H4 clustered histone 4): score 0.30; CTD; 1 papers
- ATF6 (activating transcription factor 6): score 0.30; CTD; 1 papers
- SRD5A3 (steroid 5 alpha-reductase 3): score 0.30; CTD; 1 papers
- CPED1 (cadherin like and PC-esterase domain containing 1): score 0.30; CTD; 1 papers
- MSL3B (MSL complex subunit 3B): score 0.30; CTD; 1 papers
- KRT73 (keratin 73): score 0.30; CTD; 1 papers
- SNORA16B (small nucleolar RNA, H/ACA box 16B): score 0.30; CTD; 1 papers
- SNORD3A (small nucleolar RNA, C/D box 3A): score 0.30; CTD; 1 papers

UMLS: C0751254
